positive regulation of interleukin-1 beta production
Bos taurus, Gene Ontology annotations

Any process that activates or increases the frequency, rate, or extent of interleukin-1 beta production.

Identifier: GO:0032731
Synonyms: positive regulation of IL-1 beta production; up regulation of interleukin-1 beta production; up-regulation of interleukin-1 beta production; upregulation of interleukin-1 beta production
Parent terms: is a regulation of interleukin-1 beta production; is a positive regulation of interleukin-1 production
Regulates: positively regulates interleukin-1 beta production
Aspect: biological process
Evidence codes: IEA electronic annotation; ISS sequence or structural similarity

Genes annotated directly (1):
- WNT5A (Wnt family member 5A): involved in, ISS; IEA

Genes annotated directly: involved in, IEA (18):
JAK2, MEFV, GSDMD, NOD2, STAT3, NLRP1, CASP1, AGER, IL6, CLEC7A, TLR8, INAVA, HSPB1, RIPK2, USP50, FZD5, P2RX7, TRIM16

Genes annotated directly: involved in, IEA; ISS (5):
- CCL3 (chemokine (C-C motif) ligand 3)
- F2RL1 (F2R like trypsin receptor 1)
- NLRC4 (NLR family CARD domain containing 4)
- PYCARD (PYD and CARD domain containing)
- TLR6 (toll like receptor 6)

Genes annotated directly: involved in, ISS (5):
- CD36 (CD36 molecule (CD36 blood group))
- MYD88 (MYD88 innate immune signal transduction adaptor)
- NLRP3 (NLR family pyrin domain containing 3)
- EGR1 (early growth response 1)
- TLR4 (toll like receptor 4)
